Optic Atrophy, Hereditary, Leber
Homo sapiens, Comparative Toxicogenomics Database

Identifier: MESH:D029242

Marker or mechanism genes (14):
- MT-ND4L (mitochondrially encoded NADH 4L dehydrogenase): OMIM 535000
- MT-ND2 (mitochondrially encoded NADH dehydrogenase 2): OMIM 535000
- MT-CYB (mitochondrially encoded cytochrome b): OMIM 535000
- LRAT (lecithin retinol acyltransferase): PMID 16250670, 17011878
- IL1A (interleukin 1 alpha): PMID 7979221
- MT-CO3 (mitochondrially encoded cytochrome c oxidase III): OMIM 535000
- MT-ND5 (mitochondrially encoded NADH dehydrogenase 5): PMID 31669237
- MT-ND1 (mitochondrially encoded NADH dehydrogenase 1): PMID 15342361, 15505787, 24569607, 27449621, 29991444
- RPE65 (retinoid isomerohydrolase RPE65): PMID 16828753, 17011878
- IL1B (interleukin 1 beta): PMID 7979221
- MT-ND6 (mitochondrially encoded NADH dehydrogenase 6): PMID 15342361, 24569607, 31669237
- PRICKLE3 (prickle planar cell polarity protein 3): OMIM 308905
- MT-ATP6 (mitochondrially encoded ATP synthase 6): OMIM 535000
- MT-ND4 (mitochondrially encoded NADH dehydrogenase 4): PMID 15342361, 24569607
